microRNA set: Erc2
Species: Mus musculus
Database: miEAA, miRTarBase mature

microRNAs (7):
- mmu-miR-141-3p
- mmu-miR-200a-3p
- mmu-miR-297a-5p
- mmu-miR-362-5p
- mmu-miR-541-5p
- mmu-miR-758-3p
- mmu-miR-9-5p
